Organism: Homo sapiens
Source: Enrichr library Reactome 2022
Set type: genes taking part in a curated pathway
Resource: https://reactome.org/download-data

Genes (17):
- MAD2L2 (mitotic arrest deficient 2 like 2)
- PCNA (proliferating cell nuclear antigen)
- POLK (DNA polymerase kappa)
- POLR1A (RNA polymerase I subunit A)
- POLR1B (RNA polymerase I subunit B)
- REV1 (REV1 DNA directed polymerase)
- REV3L (REV3 like, DNA directed polymerase zeta catalytic subunit)
- RFC2 (replication factor C subunit 2)
- RFC3 (replication factor C subunit 3)
- RFC4 (replication factor C subunit 4)
- RFC5 (replication factor C subunit 5)
- RPA3 (replication protein A3)
- RPS27A (ribosomal protein S27a)
- SLC19A1 (solute carrier family 19 member 1)
- UBA52 (ubiquitin A-52 residue ribosomal protein fusion product 1)
- UBB (ubiquitin B)
- UBC (ubiquitin C)

Set: Translesion Synthesis By POLK R-HSA-5655862
